Organism: Homo sapiens
Source: miEAA, NPInter mature

microRNAs (113):
hsa-miR-1184, hsa-miR-1205, hsa-miR-1224-3p, hsa-miR-124-3p, hsa-miR-1252-5p, hsa-miR-1268a, hsa-miR-129-2-3p, hsa-miR-1304-5p, hsa-miR-130b-3p, hsa-miR-1323, hsa-miR-133a-3p, hsa-miR-133b, hsa-miR-136-3p, hsa-miR-138-2-3p, hsa-miR-153-3p, hsa-miR-15a-3p, hsa-miR-15b-5p, hsa-miR-1827, hsa-miR-184, hsa-miR-185-3p, hsa-miR-18a-3p, hsa-miR-18b-5p, hsa-miR-194-5p, hsa-miR-19a-3p, hsa-miR-19b-1-5p,
hsa-miR-19b-2-5p, hsa-miR-219a-1-3p, hsa-miR-28-3p, hsa-miR-2861, hsa-miR-296-3p, hsa-miR-300, hsa-miR-302a-3p, hsa-miR-3116, hsa-miR-3127-5p, hsa-miR-3132, hsa-miR-3136-5p, hsa-miR-3140-3p, hsa-miR-3148, hsa-miR-3163, hsa-miR-3164, hsa-miR-3192-5p, hsa-miR-338-3p, hsa-miR-340-3p, hsa-miR-369-3p, hsa-miR-371a-3p, hsa-miR-374a-3p, hsa-miR-374b-3p, hsa-miR-374c-5p, hsa-miR-378a-5p, hsa-miR-378c,
hsa-miR-381-3p, hsa-miR-410-3p, hsa-miR-422a, hsa-miR-423-5p, hsa-miR-4282, hsa-miR-4299, hsa-miR-4306, hsa-miR-431-3p, hsa-miR-448, hsa-miR-450b-3p, hsa-miR-452-3p, hsa-miR-4644, hsa-miR-4735-5p, hsa-miR-485-3p, hsa-miR-486-3p, hsa-miR-505-3p, hsa-miR-506-3p, hsa-miR-507, hsa-miR-509-3-5p, hsa-miR-509-3p, hsa-miR-518a-3p, hsa-miR-518c-3p, hsa-miR-527, hsa-miR-548a-3p, hsa-miR-548a-5p,
hsa-miR-548b-3p, hsa-miR-548c-3p, hsa-miR-548d-3p, hsa-miR-548e-3p, hsa-miR-548f-3p, hsa-miR-548h-5p, hsa-miR-548i, hsa-miR-548j-5p, hsa-miR-548k, hsa-miR-548l, hsa-miR-548n, hsa-miR-548o-3p, hsa-miR-548q, hsa-miR-548t-5p, hsa-miR-548w, hsa-miR-548x-3p, hsa-miR-551b-3p, hsa-miR-557, hsa-miR-559, hsa-miR-573, hsa-miR-579-3p, hsa-miR-582-3p, hsa-miR-612, hsa-miR-613, hsa-miR-615-3p,
hsa-miR-616-3p, hsa-miR-624-3p, hsa-miR-644a, hsa-miR-655-3p, hsa-miR-657, hsa-miR-671-3p, hsa-miR-6884-5p, hsa-miR-802, hsa-miR-875-3p, hsa-miR-876-3p, hsa-miR-9-3p, hsa-miR-935, hsa-miR-940

microRNA set: PTBP1
